Organism: Homo sapiens
Source: GenCC gene-disease validity submissions

Genes (1):
- ATP13A3 (ATPase 13A3): strong (autosomal dominant, PanelApp Australia) PMID:29650961 PMID:30679663

Disease: pulmonary hypertension, primary, 5
Identifier: MONDO:0009935
